# Rrp36

Organism: Mus musculus
Source: miEAA, miRTarBase mature

microRNAs (4):
- mmu-miR-3082-5p
- mmu-miR-5135
- mmu-miR-665-3p
- mmu-miR-139-5p
